# Infantile systemic hyalinosis ORPHA:2176

Organism: Homo sapiens
Source: Enrichr library Orphanet Augmented 2021
Set type: genes associated with a disease
Resource: http://www.orphadata.org/

Genes (101):
- GAB3 (GRB2 associated binding protein 3)
- ITGA5 (integrin subunit alpha 5)
- DSE (dermatan sulfate epimerase)
- SDCBP (syndecan binding protein)
- STING1 (stimulator of interferon response cGAMP interactor 1)
- PPP1R18 (protein phosphatase 1 regulatory subunit 18)
- RP2 (RP2 activator of ARL3 GTPase)
- CHIC2 (cysteine rich hydrophobic domain 2)
- VSIR (V-set immunoregulatory receptor)
- CASP4 (caspase 4)
- DPYD (dihydropyrimidine dehydrogenase)
- CPQ (carboxypeptidase Q)
- PTX3 (pentraxin 3)
- SNAP23 (synaptosome associated protein 23)
- BST1 (bone marrow stromal cell antigen 1)
- FLI1 (Fli-1 proto-oncogene, ETS transcription factor)
- TNFRSF1B (TNF receptor superfamily member 1B)
- SP100 (SP100 nuclear body protein)
- RAC2 (Rac family small GTPase 2)
- C3AR1 (complement C3a receptor 1)
- SRGN (serglycin)
- EPSTI1 (epithelial stromal interaction 1)
- ANPEP (alanyl aminopeptidase, membrane)
- CASP1 (caspase 1)
- TMEM71 (transmembrane protein 71)
- CSGALNACT2 (chondroitin sulfate N-acetylgalactosaminyltransferase 2)
- SH3GLB1 (SH3 domain containing GRB2 like, endophilin B1)
- GBP3 (guanylate binding protein 3)
- UBA7 (ubiquitin like modifier activating enzyme 7)
- CMTM3 (CKLF like MARVEL transmembrane domain containing 3)
- SERPINB8 (serpin family B member 8)
- ELK3 (ETS transcription factor ELK3)
- CTSS (cathepsin S)
- EMILIN2 (elastin microfibril interfacer 2)
- NECAP2 (NECAP endocytosis associated 2)
- TLR4 (toll like receptor 4)
- STK17B (serine/threonine kinase 17b)
- VIM (vimentin)
- FCGRT (Fc gamma receptor and transporter)
- TLN1 (talin 1)
- PDCD1LG2 (programmed cell death 1 ligand 2)
- LIMS1 (LIM zinc finger domain containing 1)
- ITGB3 (integrin subunit beta 3)
- MILR1 (mast cell immunoglobulin like receptor 1)
- CLEC2B (C-type lectin domain family 2 member B)
- NIBAN1 (niban apoptosis regulator 1)
- EVI2B (ecotropic viral integration site 2B)
- IL7R (interleukin 7 receptor)
- G0S2 (G0/G1 switch 2)
- CD68 (CD68 molecule)
- CPED1 (cadherin like and PC-esterase domain containing 1)
- EMP3 (epithelial membrane protein 3 (MAM blood group))
- CCRL2 (C-C motif chemokine receptor like 2)
- TANK (TRAF family member associated NFKB activator)
- CDC42EP3 (CDC42 effector protein 3)
- CARD16 (caspase recruitment domain family member 16)
- ETS1 (ETS proto-oncogene 1, transcription factor)
- LEPROT (leptin receptor overlapping transcript)
- MDFIC (MyoD family inhibitor domain containing)
- GBP2 (guanylate binding protein 2)
- BACH1 (BTB domain and CNC homolog 1)
- KLF6 (KLF transcription factor 6)
- ANTXR2 (ANTXR cell adhesion molecule 2)
- CARD6 (caspase recruitment domain family member 6)
- ANKRD13A (ankyrin repeat domain 13A)
- TRPV2 (transient receptor potential cation channel subfamily V member 2)
- PRDM8 (PR/SET domain 8)
- GBP1 (guanylate binding protein 1)
- PLAUR (plasminogen activator, urokinase receptor)
- GLIPR2 (GLI pathogenesis related 2)
- LRRC8C (leucine rich repeat containing 8 VRAC subunit C)
- TRIM22 (tripartite motif containing 22)
- MAP3K7CL (MAP3K7 C-terminal like)
- SAMD9L (sterile alpha motif domain containing 9 like)
- TGFBR2 (transforming growth factor beta receptor 2)
- SH2B3 (SH2B adaptor protein 3)
- TRIM38 (tripartite motif containing 38)
- DDX60L (DExD/H-box 60 like)
- IL1B (interleukin 1 beta)
- IFI16 (interferon gamma inducible protein 16)
- PLEKHO2 (pleckstrin homology domain containing O2)
- RIN3 (Ras and Rab interactor 3)
- LY96 (lymphocyte antigen 96)
- MSN (moesin)
- NABP1 (nucleic acid binding protein 1)
- TBXAS1 (thromboxane A synthase 1)
- ANXA1 (annexin A1)
- ITGA4 (integrin subunit alpha 4)
- CTBS (chitobiase)
- HSD17B11 (hydroxysteroid 17-beta dehydrogenase 11)
- IL10RB (interleukin 10 receptor subunit beta)
- GLIPR1 (GLI pathogenesis related 1)
- PTGIR (prostaglandin I2 receptor)
- SMIM3 (small integral membrane protein 3)
- GIT2 (GIT ArfGAP 2)
- IRAK3 (interleukin 1 receptor associated kinase 3)
- CTSO (cathepsin O)
- PTGER2 (prostaglandin E receptor 2)
- B2M (beta-2-microglobulin)
- BTN3A1 (butyrophilin subfamily 3 member A1)
- HLX (H2.0 like homeobox)
